Organism: Xenopus laevis
Source: Gene Ontology annotations
Aspect: cellular component
Evidence codes: ISS sequence or structural similarity

Genes annotated directly (1):
- atpsckmt.S (ATP synthase c subunit lysine N-methyltransferase S homeolog): located in, ISS

GO term: mitochondrial crista
Any of the inward folds of the mitochondrial inner membrane. Their number, extent, and shape differ in mitochondria from different tissues and organisms. They appear to be devices for increasing the surface area of the mitochondrial inner membrane, where the enzymes of electron transport and oxidative phosphorylation are found. Their shape can vary with the respiratory state of the mitochondria.
Identifier: GO:0030061
Synonyms: mitochondrial cristae
Parent terms: is a cellular anatomical structure; part of mitochondrial inner membrane
